Organism: Mus musculus
Source: Enrichr library MGI Mammalian Phenotype 2017
Set type: genes associated with a phenotype

Genes (25):
Ptk7 Efnb1 Recql4 Mks1 Ift122 Rpgrip1l Tctn2 Pax9 Sdccag8 Ptch1 Vps25 Ift88 Ift172 Kif7 Frem2 Cilk1 Ift80 Fras1 Qsox1 Ccp110 Dph1 Tmem107 Bmp4 Alx4 Tctn1

Gene set: MP:0009743 preaxial polydactyly
